Disease: Waardenburg syndrome type 2E
Species: Drosophila melanogaster
Database: Alliance of Genome Resources disease annotations
Description: A Waardenburg syndrome characterized by pigmentary abnormalities of the hair, skin, and eyes, congenital sensorineural hearing loss, and absence of lateral displacement of the inner canthus of each eye that has material basis in heterozygous mutations in the SOX10 gene on chromosome 22q13.
Identifier: DOID:0110956
Synonyms: hypogonadotropic hypogonadism with anosmia and deafness, with or without hypopigmentation; Waardenburg Syndrome Type 2E, With Neurologic Involvement; Waardenburg syndrome type 2E, with or without neurologic involvement; Waardenburg Syndrome Type 2E, Without Neurologic Involvement; Waardenburg syndrome type IIE; WS2E
Parent terms: is a Waardenburg Syndrome Type 2
Evidence codes: IEA electronic annotation

Associated genes (1):
- Sox100B (Sox100B): implicated via orthology, IEA based on SOX10 (Hsa)
